histone H4K20me methyltransferase activity
Rattus norvegicus, Gene Ontology annotations

Catalysis of the reaction: N(6)-methyl-L-lysyl(20)-[histone H4] + S-adenosyl-L-methionine = H+ + N(6),N(6)-dimethyl-L-lysyl(20)-[histone H4] + S-adenosyl-L-homocysteine. This reaction is the addition of a methyl group to the monomethylated lysine residue at position 20 of histone H4, producing H4K20me2.

Identifier: GO:0140941
Synonyms: histone H4 methyl lysine(20) N-methyltransferase activity (H4-K20 specific); histone H4K20me methylase activity
Parent terms: is a histone H4K20 methyltransferase activity
Aspect: molecular function
Evidence codes: IEA electronic annotation; ISO sequence orthology; ISS sequence or structural similarity

Genes annotated directly (5):
- Kmt5b (lysine methyltransferase 5B): enables, IEA; ISS; ISO
- Kmt5c (lysine methyltransferase 5C): enables, IEA; ISS; ISO
- Prdm9 (PR/SET domain 9): enables, IEA; ISS; ISO
- Setd4 (SET domain containing 4): enables, ISO
- Tp53bp1 (tumor protein p53 binding protein 1): enables, ISO
